# PIP(20:3(8Z,11Z,14Z)/18:1(9Z))

Organism: Homo sapiens
Source: Harmonizome dataset HMDB Metabolites of Enzymes
Set type: metabolite
Association: protein-metabolite associations by manual literature curation
Measurement: association by literature curation

Genes (80):
ACAP1, ASAP1, ATP10A, ATP10B, ATP10D, ATP11A, ATP11B, ATP11C, ATP8A1, ATP8A2, ATP8B1, ATP8B2, ATP8B3, ATP8B4, ATP9A, CAVIN2, INPP5D, INPPL1, PIGA, PIGB, PIGC, PIGF, PIGG, PIGH, PIGL,
PIGM, PIGN, PIGO, PIGQ, PIGS, PIGT, PIGU, PIGV, PIGW, PIGX, PIGY, PIGZ, PIK3C3, PIK3CA, PIK3CB, PIK3CD, PIK3CG, PIP4P1, PIP4P2, PISD, PITPNA, PITPNB, PITPNC1, PITPNM1, PITPNM2,
PITPNM3, PLA1A, PLCB1, PLCB2, PLCB3, PLCB4, PLCD1, PLCD3, PLCD4, PLCE1, PLCG1, PLCG2, PLCH1, PLCH2, PLCXD1, PLCXD2, PLCXD3, PLCZ1, PLEKHA8, PLSCR1, PLSCR2, PLSCR3, PLSCR4, PLSCR5, PLTP,
PREX1, PTDSS1, PTDSS2, PTEN, TPTE2

Link: http://www.hmdb.ca/metabolites/HMDB10013
